Organism: Candidozyma auris
Source: Gene Ontology annotations
Aspect: cellular component
Evidence codes: IEA electronic annotation

Genes annotated directly: located in, IEA (6):
- PMR1 (Ca(2+)/Mn(2+)-transporting P-type ATPase PMR1)
- B9J08_004529
- B9J08_005351
- B9J08_005283
- B9J08_001038
- B9J08_000889

Further genes annotated to more specific terms (29):
- B9J08_000145
- B9J08_000310
- B9J08_001835
- B9J08_002137
- B9J08_002386
- B9J08_002819
- B9J08_003360
- B9J08_004611
- B9J08_004700
- CJI97_000332
- CJI97_000694
- CJI97_000857
- CJI97_000965
- CJI97_001477
- CJI97_001717
- CJI97_001931
- CJI97_002011
- CJI97_002038
- CJI97_002114
- CJI97_002183
- CJI97_002496
- CJI97_002720
- CJI97_003120
- CJI97_003148
- CJI97_004195
- CJI97_004437
- CJI97_004751
- CJI97_004841
- CJI97_005169

GO term: nuclear envelope
The double lipid bilayer that encloses the nucleus, separating its contents from the cytoplasm. It consists of an inner and outer nuclear membrane, with an intermembrane space (20-40 nm wide, also called the perinuclear space) between them. The envelope is supported by the nuclear lamina and contains nuclear pore complexes, which regulate molecular transport.
Identifier: GO:0005635
Parent terms: is a organelle envelope; part of nucleus; part of endomembrane system
Child terms with annotated genes: nuclear pore (20); nuclear membrane (9)
